Flagella iModulon
Escherichia coli K-12 MG1655, iModulonDB, dataset precise1k

Function: Flagellar biosynthesis
Category: Uncharacterized
Method: independent component analysis of an RNA expression compendium
Expression variance explained: 0.12%

Member genes:
- ymdA (b1044): uncharacterized protein YmdA
- fliI (b1941): flagellum-specific ATP synthase FliI [Cell motility]
- fliJ (b1942): flagellar biosynthesis protein FliJ [Cell motility]
- fliK (b1943): flagellar hook-length control protein [Cell motility]
